# GOBP_REGULATION_OF_COLLAGEN_FIBRIL_ORGANIZATION

Organism: Homo sapiens
Source: MSigDB 2026.2.Hs, GO biological process

regulation of collagen fibril organization

Members (8):
- AEBP1 (AE binding protein 1)
- CHADL (chondroadherin like)
- COLGALT1 (collagen beta(1-O)galactosyltransferase 1)
- EFEMP2 (EGF-like fibulin extracellular matrix protein 2)
- EMILIN1 (elastin microfibril interfacer 1)
- MIR29B1 (microRNA 29b-1)
- RB1 (RB transcriptional corepressor 1)
- TNXB (tenascin XB)

Exact source: GO:1904026
